GO term: cytoplasmic pattern recognition receptor signaling pathway
Species: Canis lupus familiaris
Database: Gene Ontology annotations
Description: The series of molecular signals initiated by the binding of a ligand from another organism to a cytoplasmic pattern recognition receptor (PRR). PRRs bind pathogen-associated molecular pattern (PAMPs), structures conserved among microbial species.
Identifier: GO:0002753
Synonyms: cytoplasmic pathogen receptor signaling pathway; cytoplasmic pattern recognition receptor signalling pathway; cytoplasmic PRR signaling pathway; cytosolic PAMP receptor signaling pathway; cytosolic pattern recognition receptor signaling pathway
Parent terms: is a pattern recognition receptor signaling pathway; is a intracellular receptor signaling pathway
Child terms with annotated genes: nucleotide-binding domain, leucine rich repeat containing receptor signaling pathway (4); RIG-I signaling pathway (4); MDA-5 signaling pathway (2); endolysosomal toll-like receptor signaling pathway (12); cGAS/STING signaling pathway (1); inflammasome-mediated signaling pathway (4)
Aspect: biological process
Evidence codes: IBA biological aspect of ancestor; IEA electronic annotation

Genes annotated directly: involved in, IBA; IEA (4):
ALPK1, DHX58, TIFA, TRAF3IP3

Genes annotated directly: involved in, IEA (6):
- MAVS (mitochondrial antiviral signaling protein)
- IFIH1 (interferon induced with helicase C domain 1)
- IPO5 (importin 5)
- IRF3 (interferon regulatory factor 3)
- CGAS (cyclic GMP-AMP synthase)
- TRIM25 (tripartite motif containing 25)

Further genes annotated to more specific terms (24):
- OAS3 (2'-5'-oligoadenylate synthetase 3)
- HAVCR2 (hepatitis A virus cellular receptor 2)
- TNIP2 (TNFAIP3 interacting protein 2)
- UNC93B1 (unc-93 homolog B1, TLR signaling regulator)
- PYCARD (PYD and CARD domain containing)
- RNF135 (ring finger protein 135)
- OAS1 (2'-5'-oligoadenylate synthetase 1)
- TLR3 (toll like receptor 3)
- CLPB (ClpB family mitochondrial disaggregase)
- NR1H4 (nuclear receptor subfamily 1 group H member 4)
- NLRP6 (NLR family pyrin domain containing 6)
- PIK3AP1 (phosphoinositide-3-kinase adaptor protein 1)
- IRAK1 (interleukin 1 receptor associated kinase 1)
- NLRP1 (NLR family pyrin domain containing 1)
- MYD88 (MYD88 innate immune signal transduction adaptor)
- PHB1 (prohibitin 1)
- INAVA (innate immunity activator)
- LACC1 (laccase domain multifunctional purine nucleosidase 1)
- CARD8 (caspase recruitment domain family member 8)
- TLR9 (toll like receptor 9)
- RIPK2 (receptor interacting serine/threonine kinase 2)
- NOD1 (nucleotide binding oligomerization domain containing 1)
- TLR7 (toll like receptor 7)
- TLR8 (toll like receptor 8)
